Relations of Homo sapiens SORBS3 in curated interaction databases, through Pathway Commons

SORBS3 interacts with ABI2 (IntAct/BioGRID) [PMID 32296183]; ABL1 (IntAct/HPRD) [PMID 16831423]; ABL2 (BioGRID) [PMID 33961781]; ACTA1 (BioGRID) [PMID 33961781]; ACTC1 (HPRD) [PMID 12207032]; ADAM10 (IntAct) [PMID 25036101]; ADAM15 (HPRD) [PMID 16374509]; ADAMTSL4 (IntAct/BioGRID/HPRD) [PMID 16189514]; ADAT3 (IntAct/BioGRID) [PMID 32296183]; ADGRG2 (HPRD) [PMID 15174051]; ADORA1 (BioGRID) [PMID 33961781]; ADRA1B (HPRD) [PMID 15174051]; AFDN (BioGRID) [PMID 33961781]; AGA (HPRD) [PMID 15174051]; AHCY (IntAct) [PMID 28877994]; AHSG (HPRD) [PMID 15174051]; AIRIM (IntAct/BioGRID) [PMID 32296183]; AKIRIN2 (IntAct/BioGRID) [PMID 32296183]; AKT2 (IntAct/BioGRID) [PMID 32296183]; ALB (IntAct/BioGRID/HPRD) [PMID 15174051]; AMPD3 (HPRD) [PMID 15174051]; ANAPC15 (IntAct/BioGRID) [PMID 26496610]; ANKRD54 (BioGRID) [PMID 33961781]; ANKS1A (BioGRID) [PMID 32296183]; AP1M1 (HPRD) [PMID 15174051].
SORBS3 interacts with AP4E1 (HPRD) [PMID 15174051]; APEX1 (BioGRID) [PMID 28986522]; APOA1 (HPRD) [PMID 15174051]; APOA2 (HPRD) [PMID 15174051]; APOA4 (HPRD) [PMID 15174051]; APOC1 (HPRD) [PMID 15174051]; APOC2 (HPRD) [PMID 15174051]; APOC3 (HPRD) [PMID 15174051]; APOE (HPRD) [PMID 15174051]; ARAP1 (BioGRID) [PMID 33961781]; ARK2N (BioGRID) [PMID 33961781]; ARNT2 (IntAct/BioGRID) [PMID 24722188]; ATG16L1 (BioGRID) [PMID 37689310]; ATM (HPRD) [PMID 15174051]; ATOSB (IntAct/BioGRID) [PMID 32296183]; ATP6V1H (BioGRID) [PMID 22939629]; BAG3 (BioGRID) [PMID 23824909]; BBC3 (HPRD) [PMID 15174051]; BCL2L13 (BioGRID) [PMID 33961781]; BMPR2 (HPRD) [PMID 15188402]; CABLES1 (HPRD) [PMID 15174051]; CALCOCO2 (BioGRID) [PMID 33545068]; CAMTA1 (HPRD) [PMID 15174051]; CAPN10 (HPRD) [PMID 16189514]; CATSPER1 (IntAct/BioGRID) [PMID 32296183].
SORBS3 interacts with CBFA2T2 (IntAct/BioGRID) [PMID 32296183]; CBL (BioGRID) [PMID 16923119]; CBLB (IntAct/BioGRID/HPRD) [PMID 16189514]; CCDC102B (IntAct/BioGRID) [PMID 32296183]; CCDC120 (IntAct/BioGRID) [PMID 32296183]; CCDC187 (BioGRID) [PMID 32296183]; CCDC22 (IntAct/BioGRID) [PMID 26496610]; CCDC57 (IntAct/BioGRID) [PMID 32296183]; CCDC6 (IntAct/BioGRID) [PMID 32296183]; CCHCR1 (IntAct/BioGRID) [PMID 32296183]; CCNH (IntAct/BioGRID) [PMID 32296183]; CCNL1 (IntAct/BioGRID) [PMID 32296183]; CDC23 (IntAct/BioGRID) [PMID 32296183]; CDC45 (HPRD) [PMID 15174051]; CDCP1 (HPRD) [PMID 15174051]; CDK7 (BioGRID) [PMID 36042349]; CDKN2C (IntAct/BioGRID) [PMID 32296183]; CEP44 (HPRD) [PMID 15174051]; CFAP206 (IntAct/BioGRID) [PMID 32296183]; CFB (HPRD) [PMID 15174051]; CFD (HPRD) [PMID 15174051]; CFH (HPRD) [PMID 15174051]; CFTR (IntAct) [PMID 35156780]; CHERP (IntAct/BioGRID) [PMID 32296183]; CHKB (HPRD) [PMID 15174051].
SORBS3 interacts with CLCA2 (HPRD) [PMID 15174051]; CNOT1 (HPRD) [PMID 15174051]; COG4 (IntAct/BioGRID) [PMID 32296183]; CPEB2 (BioGRID) [PMID 22157746]; CPNE1 (IntAct/BioGRID) [PMID 32296183]; CPNE2 (IntAct/BioGRID) [PMID 25416956, 32296183]; CPNE8 (IntAct/BioGRID) [PMID 32296183]; CPSF7 (IntAct/BioGRID/HPRD) [PMID 16189514]; CRACR2A (IntAct/BioGRID) [PMID 32296183]; CRB1 (HPRD) [PMID 15174051]; CROT (HPRD) [PMID 15174051]; CST3 (HPRD) [PMID 15174051]; CTSL (HPRD) [PMID 15174051]; CTTN (IntAct) [PMID 28877994]; DCD (HPRD) [PMID 15174051]; DDX17 (IntAct/BioGRID/HPRD) [PMID 16189514]; DDX6 (IntAct/BioGRID) [PMID 32296183]; DERL1 (HPRD) [PMID 15174051]; DGKG (HPRD) [PMID 15174051]; DICER1 (HPRD) [PMID 15174051]; DIP2A (IntAct/BioGRID) [PMID 25416956]; DLG5 (IntAct/BioGRID/HPRD) [PMID 12657639, 33961781]; DLGAP2 (BioGRID) [PMID 33961781]; DMD (HPRD) [PMID 15174051]; DMRTB1 (BioGRID/HPRD) [PMID 16189514].
SORBS3 interacts with DVL2 (IntAct/BioGRID/HPRD) [PMID 16189514]; DVL3 (IntAct/BioGRID) [PMID 32296183]; E2F4 (BioGRID) [PMID 35253629]; EFHC1 (IntAct/BioGRID) [PMID 32296183]; EFS (IntAct/BioGRID/HPRD) [PMID 16189514]; EIF3H (IntAct/BioGRID) [PMID 25416956, 32296183]; ENKD1 (IntAct/BioGRID) [PMID 32296183]; F2 (HPRD) [PMID 15174051]; F7 (HPRD) [PMID 15174051]; FAM53C (IntAct/BioGRID) [PMID 32296183]; FASLG (IntAct/BioGRID) [PMID 19807924]; FBXL19 (IntAct/BioGRID) [PMID 32296183]; FGA (HPRD) [PMID 15174051]; FLOT1 (BioGRID) [PMID 11481476]; FN1 (HPRD) [PMID 15174051]; FNDC11 (IntAct/BioGRID) [PMID 32296183]; FXR1 (IntAct/BioGRID) [PMID 21653829]; GABBR1 (HPRD) [PMID 15174051]; GARIN5B (HPRD) [PMID 15174051]; GAS8 (IntAct/BioGRID) [PMID 32296183]; GCN1 (HPRD) [PMID 15174051]; GEM (IntAct/BioGRID) [PMID 32296183]; GFAP (HPRD) [PMID 15174051]; GJC2 (HPRD) [PMID 15174051]; GLRA1 (IntAct/BioGRID) [PMID 32296183].
SORBS3 interacts with GPANK1 (IntAct/BioGRID) [PMID 32296183]; GPKOW (IntAct/BioGRID) [PMID 32296183]; GRAP2 (HPRD) [PMID 15174051]; GSN (HPRD) [PMID 15174051]; GYS1 (IntAct/BioGRID) [PMID 32296183]; HGS (IntAct/BioGRID) [PMID 32296183]; HNRNPDL (IntAct/BioGRID) [PMID 30021884]; HNRNPF (IntAct/BioGRID) [PMID 32296183]; HNRNPK (IntAct/BioGRID/HPRD) [PMID 16189514, 25416956, 32296183]; HNRNPUL1 (IntAct/BioGRID) [PMID 25416956]; HP (HPRD) [PMID 15174051]; HPX (HPRD) [PMID 15174051]; IGDCC4 (HPRD) [PMID 15174051]; IGHG1 (HPRD) [PMID 15174051]; IGKC (HPRD) [PMID 15174051]; IMP3 (IntAct/BioGRID) [PMID 32296183]; INPPL1 (IntAct/HPRD) [PMID 16302969]; INSC (IntAct/BioGRID) [PMID 32296183]; IQUB (IntAct/BioGRID) [PMID 32296183]; ITGA2 (HPRD) [PMID 15174051]; ITGB5 (HPRD) [PMID 15174051]; ITIH1 (HPRD) [PMID 15174051]; JARID2 (HPRD) [PMID 15174051]; KANK2 (IntAct/BioGRID) [PMID 32296183]; KATNA1 (IntAct/BioGRID) [PMID 26496610].
SORBS3 interacts with KCNMA1 (HPRD) [PMID 15174051]; KIAA0408 (IntAct/BioGRID/HPRD) [PMID 16189514, 25416956]; KIAA1217 (IntAct/BioGRID) [PMID 16189514]; KIFC3 (IntAct/BioGRID) [PMID 32296183]; KIR2DL1 (IntAct) [PMID 18662323]; KLHL15 (BioGRID) [PMID 33961781]; KLHL26 (BioGRID) [PMID 33961781]; KLK3 (HPRD) [PMID 15174051]; KRAS (IntAct/BioGRID) [PMID 26496610]; KRT1 (HPRD) [PMID 15174051]; KRT10 (HPRD) [PMID 15174051]; KRT13 (HPRD) [PMID 15174051]; KRT14 (HPRD) [PMID 15174051]; KRT16 (HPRD) [PMID 15174051]; KRT5 (HPRD) [PMID 15174051]; KRT6A (HPRD) [PMID 15174051]; KRT6B (HPRD) [PMID 15174051]; KRT9 (HPRD) [PMID 15174051]; LAT (HPRD) [PMID 15174051]; LDB3 (HPRD) [PMID 15174051]; LRFN4 (IntAct/BioGRID) [PMID 28514442, 33961781]; MAPK1 (BioGRID/HPRD) [PMID 15184391]; MAPK3 (HPRD) [PMID 15184391]; MIA2 (HPRD) [PMID 15174051]; MICAL1 (BioGRID) [PMID 33961781].
SORBS3 interacts with MKRN3 (IntAct/BioGRID) [PMID 32296183]; MYL4 (HPRD) [PMID 15174051]; MYO15B (BioGRID) [PMID 32296183]; NAB2 (IntAct/BioGRID) [PMID 32296183]; NAF1 (IntAct/BioGRID) [PMID 32296183]; NAPA (IntAct) [PMID 28877994]; NAPG (IntAct) [PMID 28877994]; NBDY (BioGRID) [PMID 35831314]; NCK1 (BioGRID) [PMID 26871637]; NCKIPSD (IntAct/BioGRID) [PMID 25416956]; NCOA3 (HPRD) [PMID 15174051]; NEK6 (IntAct/BioGRID) [PMID 32296183]; NFKBID (IntAct/BioGRID) [PMID 32296183]; NHSL2 (IntAct/BioGRID) [PMID 32296183]; NHSL3 (BioGRID) [PMID 33961781]; NLRC4 (HPRD) [PMID 15174051]; NOTCH3 (BioGRID) [PMID 25356737]; NPHS1 (HPRD) [PMID 15174051]; NRBP1 (IntAct/BioGRID) [PMID 32296183]; OBSL1 (HPRD) [PMID 15174051]; OIP5 (IntAct/BioGRID) [PMID 32296183]; OR2T6 (HPRD) [PMID 15174051]; OR3A2 (HPRD) [PMID 15174051]; OR8D2 (HPRD) [PMID 15174051]; OSGIN1 (IntAct/BioGRID) [PMID 32296183].
SORBS3 interacts with PAK2 (IntAct/BioGRID/HPRD) [PMID 16374509, 21516116, 25416956]; PAK5 (IntAct/BioGRID) [PMID 25416956]; PALB2 (HPRD) [PMID 15174051]; PARM1 (BioGRID) [PMID 33961781]; PCDH1 (HPRD) [PMID 15174051]; PCED1B (HPRD) [PMID 15174051]; PDE4B (HPRD) [PMID 15174051]; PDZRN4 (HPRD) [PMID 15174051]; PEG3 (HPRD) [PMID 15174051]; PF4V1 (HPRD) [PMID 15174051]; PHETA1 (IntAct/BioGRID) [PMID 32296183]; PHF1 (IntAct/BioGRID) [PMID 32296183]; PHGDH (IntAct) [PMID 28877994]; PIBF1 (BioGRID) [PMID 32296183]; PLA2G4F (HPRD) [PMID 15174051]; PLAG1 (HPRD) [PMID 15174051]; PLEKHA7 (IntAct) [PMID 28877994]; PLEKHN1 (IntAct/BioGRID) [PMID 32296183]; PLOD3 (IntAct/BioGRID) [PMID 32296183]; PNMA5 (IntAct/BioGRID) [PMID 32296183]; POLE2 (IntAct/BioGRID) [PMID 32296183]; POLR1C (IntAct/BioGRID) [PMID 32296183]; POU6F2 (HPRD) [PMID 15174051]; PPBP (HPRD) [PMID 15174051]; PPFIA3 (IntAct/BioGRID) [PMID 32296183].
SORBS3 interacts with PPIL6 (IntAct/BioGRID) [PMID 32296183]; PPP1R18 (IntAct/BioGRID) [PMID 32296183]; PRG4 (HPRD) [PMID 15174051]; PRKACA (IntAct) [PMID 16483316]; PRSS3 (HPRD) [PMID 15174051]; QARS1 (IntAct/BioGRID) [PMID 32296183]; QTRT2 (HPRD) [PMID 15174051]; RAD51D (IntAct/BioGRID) [PMID 32296183]; RANBP2 (HPRD) [PMID 15174051]; RANBP3 (HPRD) [PMID 15174051]; RARG (IntAct) [PMID 15734736]; RBMX (IntAct/BioGRID/HPRD) [PMID 16189514]; RESF1 (HPRD) [PMID 15174051]; RIN1 (IntAct/BioGRID) [PMID 32296183]; RIN3 (IntAct/BioGRID) [PMID 32552912]; RLF (HPRD) [PMID 15174051]; ROPN1 (IntAct/BioGRID) [PMID 32296183]; RPN1 (IntAct) [PMID 28877994]; RPRD1B (IntAct) [PMID 28877994]; RPSA (IntAct) [PMID 28877994]; RRBP1 (IntAct) [PMID 28877994]; RSPRY1 (IntAct) [PMID 28877994]; RTKN (IntAct) [PMID 19294487]; RUNX1T1 (IntAct/BioGRID) [PMID 32296183]; RYR2 (HPRD) [PMID 15174051].
SORBS3 interacts with SACS (HPRD) [PMID 15174051]; SAFB (IntAct) [PMID 28877994]; SAFB2 (IntAct/BioGRID/HPRD) [PMID 12660241]; SAXO1 (IntAct/BioGRID) [PMID 25416956]; SCAF1 (HPRD) [PMID 15174051]; SCN5A (HPRD) [PMID 15174051]; SCNM1 (IntAct/BioGRID) [PMID 32296183]; SDC4 (IntAct) [PMID 28877994]; SEC13 (IntAct) [PMID 28877994]; SEC23A (IntAct) [PMID 28877994]; SEC23B (IntAct) [PMID 28877994]; SEC24C (IntAct) [PMID 28877994]; SEC61B (HPRD) [PMID 15174051]; SEH1L (IntAct) [PMID 28877994]; SEMA6C (HPRD) [PMID 15174051]; SEMA7A (IntAct) [PMID 28877994]; SEPHS1 (IntAct) [PMID 28877994]; SEPTIN2 (IntAct) [PMID 28877994]; SEPTIN7 (IntAct) [PMID 28877994]; SERPING1 (HPRD) [PMID 15174051]; SERPINH1 (IntAct) [PMID 28877994]; SET (IntAct) [PMID 28877994]; SETD1A (IntAct) [PMID 28877994]; SETD5 (IntAct/BioGRID) [PMID 32296183]; SETX (HPRD) [PMID 15174051].
SORBS3 interacts with SF1 (IntAct) [PMID 28877994]; SFPQ (IntAct) [PMID 28877994]; SGF29 (IntAct) [PMID 28877994]; SGO2 (HPRD) [PMID 15174051]; SGTA (IntAct) [PMID 28877994]; SH2D4A (IntAct/BioGRID) [PMID 25416956, 32296183]; SH3BP5 (HPRD) [PMID 15174051]; SH3GL1 (IntAct) [PMID 28877994]; SH3KBP1 (IntAct) [PMID 28877994]; SHANK3 (BioGRID) [PMID 21653829]; SHKBP1 (IntAct) [PMID 28877994]; SIPA1L3 (IntAct) [PMID 28877994]; SLA2 (HPRD) [PMID 15174051]; SLBP (IntAct) [PMID 28877994]; SLC1A5 (HPRD) [PMID 15174051]; SLC25A13 (HPRD) [PMID 15174051]; SLC39A1 (BioGRID) [PMID 33961781]; SLC9A8 (HPRD) [PMID 15174051]; SMN1 (IntAct) [PMID 28877994]; SMN2 (IntAct) [PMID 28877994]; SMTN (IntAct) [PMID 28877994]; SNRNP70 (IntAct) [PMID 28877994]; SNW1 (IntAct) [PMID 28877994]; SNX9 (IntAct) [PMID 28877994]; SOCS7 (IntAct/BioGRID/HPRD) [PMID 15242778, 32296183].
SORBS3 interacts with SORBS1 (IntAct) [PMID 28877994]; SORBS2 (IntAct) [PMID 28877994]; SPAST (HPRD) [PMID 15174051]; SPATA31A7 (HPRD) [PMID 15174051]; SPG21 (IntAct/BioGRID) [PMID 32296183]; SPINT1 (IntAct) [PMID 28877994]; SPTAN1 (IntAct) [PMID 28877994]; SPTBN1 (IntAct) [PMID 28877994]; SQSTM1 (IntAct) [PMID 28877994]; SRC (IntAct) [PMID 28877994]; SRCIN1 (BioGRID) [PMID 18662323]; SRRM2 (IntAct) [PMID 28877994]; SRRT (IntAct) [PMID 28877994]; SSR1 (IntAct) [PMID 28877994]; ST13 (HPRD) [PMID 15174051]; STOML2 (IntAct) [PMID 28877994]; STON2 (IntAct) [PMID 28877994]; SYNCRIP (IntAct/BioGRID) [PMID 26496610]; SYNJ1 (BioGRID) [PMID 33961781]; SYNPO2L (IntAct/BioGRID) [PMID 32296183]; SYP (BioGRID) [PMID 18662323]; TBC1D22B (IntAct/BioGRID) [PMID 25416956, 29892012]; TCEANC (IntAct/BioGRID) [PMID 32296183]; TEAD4 (IntAct/BioGRID) [PMID 32296183]; TEPSIN (IntAct/BioGRID) [PMID 32296183].
SORBS3 interacts with THRAP3 (HPRD) [PMID 15174051]; TIAM1 (HPRD) [PMID 15174051]; TLN2 (HPRD) [PMID 15174051]; TMEM115 (HPRD) [PMID 15174051]; TNS1 (IntAct/BioGRID) [PMID 27880917]; TNS2 (IntAct/BioGRID) [PMID 32296183]; TOP3B (BioGRID) [PMID 35748872]; TRAPPC11 (HPRD) [PMID 15174051]; TRIM23 (IntAct/BioGRID) [PMID 25416956, 32296183]; TRIM27 (IntAct/BioGRID) [PMID 25416956]; TRIM41 (IntAct/BioGRID) [PMID 25416956]; TRIM67 (BioGRID) [PMID 36215168]; TSC1 (BioGRID) [PMID 21653829]; TSC22D1 (HPRD) [PMID 15174051]; TSGA10 (IntAct/BioGRID) [PMID 32296183]; TSGA10IP (IntAct/BioGRID) [PMID 32296183]; TTN (HPRD) [PMID 15174051]; TTPAL (HPRD) [PMID 15174051]; TTR (HPRD) [PMID 15174051]; TULP3 (BioGRID) [PMID 33187986]; TXLNA (IntAct/BioGRID) [PMID 32296183]; TXNDC17 (BioGRID) [PMID 22939629]; UBE2T (BioGRID) [PMID 22939629]; UBQLN2 (BioGRID) [PMID 33277362]; UBR3 (BioGRID) [PMID 33961781].
SORBS3 interacts with USP2 (IntAct/BioGRID) [PMID 32296183]; VARS2 (IntAct/BioGRID) [PMID 25416956, 32296183]; VCL (IntAct/BioGRID) [PMID 32296183, 34079125]; VPS37B (IntAct/BioGRID) [PMID 25416956]; VPS37C (IntAct/BioGRID) [PMID 25416956, 32296183]; WASF1 (IntAct) [PMID 16483316]; WASF2 (IntAct) [PMID 16483316]; WASL (IntAct/BioGRID) [PMID 16483316, 18662323]; WIPF2 (IntAct/BioGRID) [PMID 32296183]; ZBED1 (IntAct/BioGRID/HPRD) [PMID 16189514]; ZBTB25 (IntAct/BioGRID/HPRD) [PMID 16189514]; ZBTB7B (IntAct/BioGRID) [PMID 25416956]; ZC2HC1C (IntAct/BioGRID) [PMID 32296183]; ZC4H2 (IntAct/BioGRID) [PMID 25416956]; ZNF232 (HPRD) [PMID 15174051]; ZNF292 (HPRD) [PMID 15174051]; ZNF414 (IntAct/BioGRID) [PMID 32296183]; ZRANB1 (BioGRID) [PMID 35944360].
SORBS3 is in a complex with CTNNB1 (CORUM) [PMID 12657639]; DLG5 (CORUM) [PMID 12657639].